GO term: antioxidant activity
Species: Nakaseomyces glabratus CBS 138
Database: Gene Ontology annotations
Description: Inhibition of the reactions brought about by dioxygen (O2) or peroxides. Usually the antioxidant is effective because it can itself be more easily oxidized than the substance protected. The term is often applied to components that can trap free radicals, thereby breaking the chain reaction that normally leads to extensive biological damage.
Identifier: GO:0016209
Parent terms: is a molecular_function
Child terms with annotated genes: peroxidase activity (10); superoxide dismutase activity (2)
Aspect: molecular function
Evidence codes: IEA electronic annotation

Genes annotated directly: enables, IEA (5):
- CAGL0A04433g
- CAGL0C03850g
- CAGL0G07271g
- TRX2 (thioredoxin TRX2)
- TSA1 (thioredoxin peroxidase TSA1)

Further genes annotated to more specific terms (9):
CAGL0A02387g, CAGL0I00242g, AHP1, CCP1, CAGL0C04873g, CAGL0I00264g, CAGL0C04697g, GPX2, CTA1
